Spina bifida
Homo sapiens, Harmonizome dataset WikiPathways Pathways 2024

Link: https://www.wikipathways.org/pathways/WP5150.html
Set type: pathway
Association: protein-pathway associations from curated pathways
Measurement: association by literature curation

Genes (12):
- MTRR (5-methyltetrahydrofolate-homocysteine methyltransferase reductase)
- DNMT3B (DNA methyltransferase 3 beta)
- SHMT1 (serine hydroxymethyltransferase 1)
- MTHFR (methylenetetrahydrofolate reductase)
- MTHFD1 (methylenetetrahydrofolate dehydrogenase, cyclohydrolase and formyltetrahydrofolate synthetase 1)
- MTR (5-methyltetrahydrofolate-homocysteine methyltransferase)
- AHCYL2 (adenosylhomocysteinase like 2)
- AHCY (adenosylhomocysteinase)
- MAT2B (methionine adenosyltransferase 2 non-catalytic beta subunit)
- MAT1A (methionine adenosyltransferase 1A)
- DNMT3A (DNA methyltransferase 3 alpha)
- DNMT1 (DNA methyltransferase 1)
